Lypd6b
Mus musculus, miEAA, NPInter mature

microRNAs (7):
mmu-miR-291b-3p mmu-miR-211-5p mmu-miR-204-5p mmu-miR-450b-3p mmu-miR-532-3p mmu-miR-692 mmu-miR-467b-3p
